GO term: plasma membrane raft assembly
Species: Homo sapiens
Database: Gene Ontology annotations
Description: The aggregation, arrangement and bonding together of a set of components to form a plasma membrane raft.
Identifier: GO:0044854
Parent terms: is a membrane raft assembly; is a plasma membrane raft organization
Child terms with annotated genes: caveola assembly (7)
Aspect: biological process
Evidence codes: IDA direct assay; IEA electronic annotation; IMP mutant phenotype; ISS sequence or structural similarity

Genes annotated directly (3):
- MIR138-1 (microRNA 138-1): involved in, IDA PMID:23319823
- FLOT1 (flotillin 1): involved in, IMP PMID:21399631
- EMP2 (epithelial membrane protein 2): involved in, ISS; IEA

Further genes annotated to more specific terms (6):
CAV2, PACSIN2, IQGAP1, ILK, CAV3, CAV1
